Organism: Mus musculus (genes given as human orthologs)
Source: Harmonizome dataset MPO Gene-Phenotype Associations
Set type: phenotype
Association: gene-phenotype associations from phenotyping studies of knockout mice
Measurement: association by various assays depending on phenotype

Genes (15):
BSCL2 CIDEC EIF4EBP1 ESRRA GNG3 GPAM MSTN NPY6RP NR1H4 PLIN1 PLVAP PPARG PRCP RCAN2 SLC27A5

Set: decreased retroperitoneal fat pad weight
less than average weight of the encapsulated adipose tissue found on the dorsal side of the peritoneum (Mammalian Phenotype Ontology, MP_0009305)
Link: http://www.informatics.jax.org/searches/Phat.cgi?id=MP:0009305
